# ZFP91 (ZFP91 zinc finger protein, atypical E3 ubiquitin ligase)

Organism: Homo sapiens
Source: ChEA3 tissue library, breast
Content: genes co-expressed with the factor in samples of this tissue

Co-expressed genes (300):
OSBP, PTPN11, CUL5, DLAT, ATP13A3, NDC1, YAP1, IPO7, API5, CHUK, ZW10, TMX2, RIMOC1, UHMK1, SSRP1, FXR1, NUP153, PATL1, PKN2, IPO8, EIF4G2, SUZ12, ALKBH8, CSNK2A1, AASDHPPT,
CKAP5, MTMR2, QSER1, NCAPD3, STT3A, CCT8, ANLN, MSANTD4, SRPK1, PAQR3, BLTP3B, YES1, G3BP2, CLP1, ABCE1, DDX21, GNB4, SMARCAD1, ICE1, DESI2, DLG1, TMEM123, CAPRIN1, ZDHHC5, NOC3L,
DEPDC1, ARHGAP11A, SLC35F2, TNPO1, LRRC40, NIPA2, PPP1CC, SMC2, NOLC1, YOD1, ANKRD13C, ZNF35, MAPRE1, FBXO28, CARNMT1, TEAD1, LBR, MBTPS2, TMED5, STRN, RPS6KC1, USP24, AP2B1, ATAD1, GART,
CD2AP, MFN1, IPO5, BIRC2, ETF1, PSME3, FKTN, CCT6A, USP28, SLC71A1, KDM1B, ARCN1, RNMT, ZFYVE9, HNRNPR, HS2ST1, CUL2, LARS1, GNG12, SSR1, WAPL, OXSR1, DCUN1D5, HSPA8, CANX,
POGLUT3, SHLD2, TFRC, STRAP, KPNA4, SRGAP2D, ATL3, SMIM13, PSMD2, PAFAH1B1, ACTR2, UBQLN1, RAB23, POLR3B, PDCD6IP, ZBTB44, CEP55, BUB1B, G3BP1, EPRS1, DTL, CSE1L, DCAF1, DONSON, NEMP1,
TIPRL, RC3H2, PLEKHA8, TBCEL, ACTL6A, PARG, PPP4R1, ASS1P12, EIF4G1, ECT2, DDX3X, RCN1, RECQL, GTF2A1, ATP2A2, KIF4A, OTUD4, TFAM, SGMS2, GTF3C4, SLC36A4, TMED7, LTN1, MRPS10, OPA1,
LRPPRC, MAK16, TOP2A, TPX2, CFAP97, METTL4, IARS1, RBBP9, TRIP12, IARS2, IMPA1, SASS6, YWHAQ, DDX50, CLINT1, CHORDC1, IPMK, ZFP69B, PRKCI, SRP72, NCAPG, PSMD5, ZMPSTE24, NUP98, AHCTF1,
GANAB, C4orf46, ASXL2, GARS1, RWDD4, PALS1, PRKD3, KIF11, ZNF770, OBI1, FAM168B, TCP1, ICMT, PIK3CA, RRM1, YWHAG, TFDP1, TRIM44, DNAJC13, TARS1, KPNA3, ITCH, CLIC4, SDHD, WWC2,
E2F7, KIFBP, SCYL2, POLR2M, ZFR, HSDL2, C5orf24, URB2, CNOT1, MAPK1, DLGAP5, RAP2A, NUP58, ELP1, BMS1, SNX19, COPS2, RBM27, SKIC3, C5orf22, RBM12, CALU, ERLIN1, RHOT1, KIF5B,
ZC3H12C, GPR180, NEK7, USO1, HEATR1, BRWD3, RACGAP1, EXOC5, STX3, CEP170, PRMT3, RTN3, ACTR3, MFAP3, CEP57, RAD51AP1, RP11-598P20.3, ARHGAP42, NUP205, KCNQ5, PRKDC, PPP2R1B, MAPK14, UBLCP1, CDC23,
RP11-258C19.4, CDK1, RAD18, YWHAE, TRIM32, VPS26A, NCEH1, DEK, TTK, FAM20B, CCNJ, MELK, JRKL, POLR2B, PICALM, C5orf34, RB1, SIRAL1, ZNF697, COPB1, HSD17B12, HMGN4, APAF1, KPNB1, ARL6,
KYAT3, SERBP1, DCUN1D4, EIF2S1, RIOX2, PDS5A, TOPBP1, CLOCK, CHEK1, CHM, TM9SF3, BUB1, CBFB, WDCP, BBX, VPS35, UBE2K, DIAPH3, APPL1, USP14, SLC25A46, RUMY3, FBXO30, HSPA9, PIGCP1
